microRNA set: GO0046822 regulation of nucleocytoplasmic transport
Species: Homo sapiens
Database: miEAA, miRWalk GO mature

microRNAs (32):
hsa-let-7e-5p, hsa-let-7g-5p, hsa-miR-10a-5p, hsa-miR-10b-5p, hsa-miR-124-3p, hsa-miR-125b-5p, hsa-miR-1296-5p, hsa-miR-146a-5p, hsa-miR-155-5p, hsa-miR-15b-5p, hsa-miR-16-5p, hsa-miR-185-5p, hsa-miR-192-5p, hsa-miR-193b-3p, hsa-miR-197-3p, hsa-miR-215-5p, hsa-miR-24-3p, hsa-miR-26a-5p, hsa-miR-26b-5p, hsa-miR-28-5p, hsa-miR-296-3p, hsa-miR-30a-5p, hsa-miR-30c-5p, hsa-miR-320a-3p, hsa-miR-34a-5p,
hsa-miR-423-5p, hsa-miR-455-3p, hsa-miR-615-3p, hsa-miR-92a-3p, hsa-miR-93-3p, hsa-miR-940, hsa-miR-96-5p
